# ELF4 (E74 like ETS transcription factor 4)

Organism: Homo sapiens
Source: ChEA3 tissue library, breast
Content: genes co-expressed with the factor in samples of this tissue

Co-expressed genes (300):
PHB2P1, RP11-529A4.9, RP11-448G4.2, RP4-735N21.1, OPN5, AC004840.8, MMD2, RP11-135M8__A.1, PANK2, RP11-398A8.1, OR5AQ1P, PPATP2, AC007115.3, RP11-166J5.1, RP4-738P15.4, RP11-62L10.1, RP11-863N1.4, VN2R9P, SUMO2P4, RBBP4P3, RP11-15D14.1, ZNF646P1, WT1, AC006427.2, EIF4EBP2P1,
GU182353.1, TMA16P2, RP11-371E8.2, RP11-313I2.7, SS18L2P2, LL22NC03-30E12.10, KB-1410C5.1, RP11-529P9.1, ROBO2P1, AC093063.2, KBTBD13, RP11-69I13.1, AC073387.2, RP11-333E13.4, TMEM151A, OR7E43P, C1QTNF4, CTB-60E11.11, RP11-1365D11.1, OR5BR1P, CEACAM18, KRT18P12, CTB-23I7.1, RP11-68L18.2, FAM170B,
RP11-267C16.2, RP3-495O10.1, XXBAC-BCX105G6.11, KRT8P21, CTSL3P, RPL23AP44, RP11-322L17.1, MYT1, DNM1P38, RRM2P4, RP11-63K6.5, IGLV3-4, HSD3BP3, ATP5MFP3, RP11-485C11.1, RP11-317F20.2, LLNLF-18A12.1, RP11-358N4.6, HMGB3P17, RP11-49P4.7, CXCL1P1, TMCO2, SIRT2, AC006994.3, CYCSP12,
LL22NC03-30E12.11, XXBAC-BPG637J10.3, MOB2, GRIFIN, MTND5P4, MTHFD2P3, RPL17P49, PLA2G4E, RP11-454K7.2, EIF4EBP2P2, RP11-305A4.5, MAST3, GS1-115M3.4, RP11-831F12.3, AP000859.4, IL36RN, OR13C1P, GRXCR2, RP11-63E16.1, OR3A5P, RP11-451F20.1, RP11-210L7.1, NUP58P1, UMODL1, RPL35AP22,
NKX2-1, RP11-759A9.2, ATE1OSP, RSPH6A, NOS1AP, RBISP1, RP11-708L7.7, RP11-397J20.1, OR3A4P, BMP8A, RP11-588D3.1, TAS2R63P, RETNLB, SLC22A6, VWCE, DRAXINP1, RP1-95L4.2, CRPP1, AKAP4, PPP1R26P2, RPL18AP2, RP11-432M8.11, SPMIP2, RP11-279O22.1, UBTFL10,
RPL7P41, OR11H12, OSCP1, RP11-14I17.1, RP1-169P22.2, RP11-323C15.1, CTD-2375G15.1, CCL27, GNRH2, ERICH6B, RPL5P5, SLC22A16, RP11-666A1.4, NXNP1, RP1-276J11.2, SLC6A6P1, RP11-475I24.7, ATP6V0CP2, RASA4CP, RP11-44K6.5, RP11-294C11.9, CTD-3020H12.3, ST13P20, ZNF519P1, COMMD4,
OR4Q1P, FNTAP2, MTCO2P25, PIGCP2, CBLL2, PRAMEF20, VN1R33P, IL38, NRIP2, HCG4, TAS2R15P, TBC1D28, HDAC1P1, WBP1LP1, RP11-690C23.4, FTH1P24, RP11-359P18.6, HNRNPA1P18, RP3-497J21.1, WRAP73, NPSR1, KCNB1, RP11-169K17.2, GLB1L3, FXYD4,
RPL23AP2, SOHLH1, HSPD1P8, RP5-1106E3.1, RP11-310K10.1, RPSAP39, AC138472.4, RP11-366M4.8, OR11J2P, PRAMEF33, MTND5P7, RBPJL, CTD-2014B16.1, PKD2L1, NF1P11, RPSAP68, RP11-351E7.2, TMEM61, IGHVIII-5-2, KCNK9, SNRPGP20, HSPD1P1, OR4N3P, RP11-432M24.4, HMGB1P28,
OR8F1P, RP11-706O15.8, PRR34, ETDB, ZP1, RP1-253B10.2, RP11-151G12.2, BSNDP1, CT45A2, DNAH10OS, RP11-63A23.2, FAM180B, AKR1C8, TMIGD3, CLN8, RP11-131M6.1, RP11-220H4.2, RP11-359P18.7, LAG3, KRT73, RP11-448N11.2, RP11-778D9.9, RP11-609L3.2, ZNF859P, CYP4F44P,
OTOP2, DNAJC19P4, RP11-395E19.4, SPATA31D5P, SLC39A12, RP11-65B23.5, RP11-74K11.1, RP11-403P14.1, CCDC172, MTATP6P30, NDUFB5P1, FBXO24, RP11-350E12.4, BMP6P1, NLRP8, ST13P19, CALCP, XXYAC-YM21GA2.1, RBM28, MTCYBP5, RP11-290I21.2, RP11-386G11.11, ITFG2, KRT18P17, AC008132.14,
AC010492.5, EDDM3DP, FAM197Y2, CT45A8, B3GAT1, FAM197Y6, PRSS48, LETMD1, RPL23AP85, NUTF2P5, RP11-54J7.2, COX18, MTND2P13, RP11-344N17.9, PGAM1P6, ZNF431, RP1-138B7.4, LINS1, RP11-1023L17.2, RP11-89K18.1, SLC35F1, RP1-191J18.65, TEKTL1, GGT4P, CTD-2119L1.1,
SV2A, PSD, BSNDP2, HYCC2, OR13C4, RP11-1109M24.7, ZGRF1, NRG4, GUSBP12, HMGN1P17, VWA5B1, RP11-603B24.1, OR4F7P, HMGN1P11, AMBN, FAM156A, SIPA1, HSP90AB3P, KRT36, CCDC152, CT45A9, RP11-496I2.7, WDR86, RP11-804M7.1, HTR1DP1
